Organism: Homo sapiens
Source: Gene Ontology annotations
Aspect: cellular component
Evidence codes: IEA electronic annotation; ISS sequence or structural similarity

Genes annotated directly (3):
- CPLX2 (complexin 2): part of, IEA
- STX1A (syntaxin 1A): part of, IEA
- VAMP2 (vesicle associated membrane protein 2): part of, ISS

GO term: synaptobrevin 2-SNAP-25-syntaxin-1a-complexin II complex
A SNARE complex that contains synaptobrevin 2 (VAMP2), SNAP-25, syntaxin 1a, and complexin II (or orthologs thereof).
Identifier: GO:0070033
Parent terms: is a SNARE complex
